Gene list: GOBP_POSITIVE_REGULATION_OF_EXCITATORY_SYNAPSE_ASSEMBLY
Species: Homo sapiens
Database: MSigDB 2026.2.Hs, GO biological process
Description: positive regulation of excitatory synapse assembly
Exact source: GO:1904891

Members (6):
- CDKL5 (cyclin dependent kinase like 5)
- DLG4 (discs large MAGUK scaffold protein 4)
- LRRC4C (leucine rich repeat containing 4C)
- SEMA4A (semaphorin 4A)
- VSTM5 (V-set and transmembrane domain containing 5)
- WNT7A (Wnt family member 7A)
